microRNA set: DCLRE1C
Species: Homo sapiens
Database: miEAA, miRTarBase mature

microRNAs (8):
hsa-miR-1277-5p, hsa-miR-4495, hsa-miR-5011-5p, hsa-miR-190a-3p, hsa-miR-410-3p, hsa-miR-3924, hsa-miR-548n, hsa-miR-324-3p
